intestinal villus
Danio rerio, ZFIN single-gene phenotypes, by affected structure or process

The entire digestive tract is lined by well developed villi, which are longest in the intestinal bulb and decrease progressively in size towards the caudal end of the intestine.

Identifier: ZFA:0005125
Synonyms: intestinal villi
Parent terms: is a anatomical entity; is a portion of tissue; part of intestinal epithelium
Aspect: zebrafish anatomy

Genes whose perturbation gives this phenotype (12):
- dot1l (DOT1 like histone lysine methyltransferase): (decreased length) WT + MO1-dot1l + MO4-tp53 ZDB-PUB-101201-12; (decreased length) WT + MO2-dot1l + MO4-tp53 ZDB-PUB-101201-12
- ttc7a (tetratricopeptide repeat domain 7A): (morphology) ttc7a<zf3351/zf3351> ZDB-PUB-191120-12
- cse1l (chromosome segregation 1 like): (flattened) cse1l<s866/s866> ZDB-PUB-101018-11; (flattened) WT + MO1-cse1l ZDB-PUB-101018-11
- gh1 (growth hormone 1): (hypoplastic) gh1<umo9/umo9> (AB) ZDB-PUB-190123-5; (hypoplastic) gh1<umo8/umo8> (AB) ZDB-PUB-190123-5
- sec13 (SEC13 homolog, nuclear pore and COPII coat complex component): (decreased length) sec13<sq198/sq198> (AB) ZDB-PUB-120529-7; (disorganized) sec13<sq198/sq198> (AB) ZDB-PUB-120529-7; (decreased amount) sec13<sq198/sq198> (AB) ZDB-PUB-120529-7
- sbds (SBDS ribosome maturation factor): (decreased length) sbds<nu132/nu132> ZDB-PUB-200810-8
- cdipt (CDP-diacylglycerol--inositol 3-phosphatidyltransferase (phosphatidylinositol synthase)): (damage) cdipt<hi559Tg/hi559Tg> ZDB-PUB-131119-18
- klf6a (KLF transcription factor 6a): (absent) WT + MO3-klf6a ZDB-PUB-100504-13
- pwp2h (PWP2 small subunit processome component): (sparse) pwp2h<s450/s450> ZDB-PUB-130308-3
- mllt10 (MLLT10 histone lysine methyltransferase DOT1L cofactor): (decreased length) WT + MO1-mllt10 + MO4-tp53 ZDB-PUB-101201-12; (decreased length) WT + MO2-mllt10 + MO4-tp53 ZDB-PUB-101201-12
- asxl1 (ASXL transcriptional regulator 1): (truncated) asxl1<zdf34/zdf34> ZDB-PUB-190509-2
- tcf7l2 (transcription factor 7 like 2): (decreased length) WT + MO3-tcf7l2 + MO4-tp53 ZDB-PUB-101201-12; (absent) tcf7l2<zf55/zf55> ZDB-PUB-070912-3
